Organism: Homo sapiens
Source: GTRD 20.06
Method: at least one ChIP-seq meta-cluster of the factor in the promoter, -1000 to +100 bp from the transcription start site

Bound genes (2):
GALNT14, TAS2R13

Factor: BBX (BBX high mobility group box domain containing)
